Fragile Skin
Homo sapiens, Harmonizome dataset DisGeNET Gene-Phenotype Associations

Skin that splits easily with minimal injury. (Human Phenotype Ontology, HP_0001030)

Link: https://www.disgenet.org/browser/0/1/0/C0241181
Set type: phenotype
Association: gene-phenotype associations curated from genetic association studies
Measurement: genetic association by data aggregation from genome-wide association and other genetic association studies

Genes (26):
ADAMTS2, B3GALT6, C1S, CHST14, COL1A1, COL1A2, COL3A1, COL5A1, COL5A2, COL7A1, DSP, EXPH5, FERMT1, HFE, ITGA3, ITGA6, ITGB4, JUP, KLHL24, MMP1, PDGFRB, PKP1, PLEC, PRKACA, UROD,
ZMPSTE24
